# TP53 (part 1 of 2)

Organism: Homo sapiens
Source: Harmonizome dataset ChEA Transcription Factor Targets
Set type: transcription factor
Association: target gene-transcription factor associations from low-throughput or high-throughput transcription factor functional studies
Measurement: association by data aggregation

tumor protein p53. This gene encodes a tumor suppressor protein containing transcriptional activation, DNA binding, and oligomerization domains. The encoded protein responds to diverse cellular stresses to regulate expression of target genes, thereby inducing cell cycle arrest, apoptosis, senescence, DNA repair, or changes in metabolism. Mutations in this gene are associated with a variety of human cancers, including hereditary cancers such as Li-Fraumeni syndrome. Alternative splicing of this gene and the use of alternate promoters result in multiple transcript variants and isoforms. Additional isoforms have also been shown to result from the use of alternate translation initiation codons (PMIDs: 12032546, 20937277). [provided by RefSeq, Feb 2013] (NCBI Entrez Gene Database, 7157)

Genes (5581):
HMGA2, DSTN, GBE1, JKAMP, PTP4A2, INPP4A, MYO3B, KCNJ4, RHOA, CSTA, SLC39A7, ERP27, IRAK3, ZFAT, EFEMP2, MBTPS1, RETSAT, ITGAM, QPCTL, TBC1D1, SPINDOC, SESN2, DSN1, IFITM2, PTBP2,
MAN2B1, GSX1, CXXC4, POLE2, FCHO2, VAV3, METAP1, BANF2, PPP4R2, DIRAS2, MCM3AP, CENPT, RRAS2, SH3GL3, MEDAG, KLHL12, OTX2, NSUN7, SUSD4, SNORD26, HIGD1A, FAM78A, NME9, KRT7, LDB3,
CD86, DHRS2, LZTS1, IRAG1, CLPB, ZSCAN25, TNRC6B, LRATD2, NDUFC2, ATG9A, SDAD1, HOXA4, RCN1, DLX3, MIDEAS, MARS2, TIMMDC1, FOXK1, HAUS2, MINDY4, HS3ST3A1, MRM2, ANTXR2, SEC14L5, NRP1,
MED4, SCNM1, CMTM7, FEV, NF2, TEAD1, RB1, ICAM2, INCENP, KLLN, SEC14L1, CDC42BPB, GPSM1, SMARCD2, KATNBL1, LRPPRC, NLRP4, TRAIP, VAT1, RDH16, ZNF3, DENND2D, MRPL12, B3GAT2, PDE10A,
MYBPHL, RBM8A, IL33, GLRX2, PSMB1, RALGPS1, CCDC8, SETD7, TMEM212, TEP1, HES2, MAN2B2, FOXF2, FHDC1, TAFA2, GRIP2, NDUFA11, JADE3, LCLAT1, MICAL3, BPNT2, PA2G4, DPYSL2, TBCK, ZNF251,
CDH20, MTA1, ANXA5, HOXA13, CCDC170, DLX5, VMP1, FOXN4, MIR212, FAM227A, RAB42, AVPR1A, HACE1, SRGAP3, C2orf42, INTS1, TMED2, NFAT5, SGPP2, SMIM24, NOS2, PGK1, MIR202, PLEKHA6, STIMATE,
BANP, PLEKHG6, BLTP2, SAMD12, NCOA1, PTCH2, ACSF2, DAPK1, POU3F2, C16orf78, ZNF219, SENP7, CDH16, LCAT, SCARNA8, RAB21, MIR30C2, MRPL39, ARFGAP3, PCDHGA1, HOXD13, C1QBP, IGFL3, CKM, CHST15,
PSD3, TLL2, PLS3, GIPR, GNB4, CLCA2, USP27X, ADRM1, DHRS1, XKR9, VAC14, SRXN1, HMX1, ST14, DENND2C, INPP4B, SLC4A8, KLHDC4, LAMP3, LLPH, TRPV3, TRIP12, TSR1, NAT14, ACTBL2,
GFRA2, ACSBG2, RASGRP3, SEPHS2, NBPF1, USP6, ELFN2, TRUB1, ANXA2, PIERCE1, PCGF2, CHCHD4, NARF, MSH6, HOXC6, WDR74, PPDPF, COX16, DCDC2, TLL1, PLAC8, UBE2E2, WDR41, GPM6A, CRHR2,
HIVEP3, FTSJ3, MYO7B, TBCE, SND1, GCSAML, SPTLC1, NUCKS1, RDH14, ACADVL, ATF3, UTP3, DOK3, GOSR1, ARHGAP11A, PLXNB1, RTN4RL1, TPK1, TIMP3, ADPRM, POU4F1, ALOX5, NFIC, AGFG1, H3C3,
JAK2, TENT5A, ARAP2, CHST12, MIR185, CIMAP1A, TAP1, CELF2, FZD6, KLF3, WNT11, LHCGR, CWC25, PRICKLE2, GATC, TES, KRR1, DRC3, PTPRA, GNAQ, IQCB1, ADAT2, TUBE1, ACTN1, ZC3H7B,
SIGLEC1, FASTKD2, BRD1, SKI, MBNL1, CHCHD7, RAB13, VWF, USP39, SLC15A1, SGPP1, DDR1, AFAP1L2, ICAM1, CPM, RPLP2, FOXD4, BRMS1, PGA5, ZEB1, CCL4, NOXO1, ESPN, BEGAIN, NDUFAF2,
MDM2, CHAC2, EVA1C, ADAMTS16, PTPRJ, HSPA4L, VTI1A, MIR34A, MICALL2, ST6GALNAC5, BCAN, WASHC4, ROR2, PRSS22, SYNGR1, TSPAN14, EIF2AK3, CILP, CLDN1, ZBTB46, PKNOX2, TAF2, MS4A12, TBX15, OR1J4,
SCFD2, THAP11, ALX3, FLNB, CARS1, MGST2, MAP4, OTUD7A, POSTN, SF3A3, OR52K3P, NDRG1, MSL2, CORO7, VGF, CSTF2T, PCBP3, ST6GALNAC3, JMJD4, RRP15, UNCX, ZEB2, PPARD, CCL23, HOXC5,
TMED4, PCDHGB3, MATN1, HPS5, BST1, ARL8A, IQCE, PCGF3, PXK, RLIG1, LOC401127, PWP2, NUAK2, FUT9, SSR2, THBS4, KDM6A, MTNR1B, SSC5D, CASKIN2, CLUL1, DCDC1, THOC6, ATP1B1, WRN,
PHYHD1, MUTYH, GABPB2, M6PR, BET1L, ELMO2, MSX1, SPATA16, PDS5A, SPSB4, SOHLH2, WNT1, ACAP2, PKIG, MVB12B, ANKRD45, GSN, LRCH1, PHC1, AKNAD1, TNFRSF19, ALX4, PPP2R2B, JUN, DMRTC2,
ACBD4, NR4A1, VGLL3, SUPT6H, PTER, ARHGAP15, SLC35F5, RTBDN, RGS12, SLC44A5, PRC1, BBC3, EEIG2, WNT16, CAPZA2, SLC33A1, PXDN, H2AX, SLC39A1, RALGAPA2, XIRP1, DOCK5, MPP2, FECH, CRYZL1,
KHDRBS3, CENPS, SPEN-AS1, BFSP2, PRODH2, LIFR, GAPVD1, NFIL3, TLR3, PDGFC, XKR4, ESCO1, WDTC1, ATP2A1, PCGF5, ARID1A, CGAS, CHAD, PHC2, KIF22, GCOM1, FOXN2, SLC39A4, CKS1B, P2RY2,
LRSAM1, ZNRF4, MYH9, ANKRD2, TOB2, NGFR, PTGDR2, EFHD1, OPTN, EFR3A, SPACA6, HOXC10, ZFP28, GNA14, PLXNA2, GSR, XXYLT1, STK3, TRRAP, SHROOM3, LHFPL2, TNFSF8, ANGPTL2, PCDHGA8, KREMEN2,
RNF220, HSPA2, FAM13C, NAV3, FGF5, BARHL2, STK24, BTBD7, AREL1, HOATZ, ZNF572, ALDH8A1, DMAC1, PAQR9, ROBO4, ASB16, TMEM183A, STK17A, PPY, PARP12, LOC101929469, RSF1, MAEL, PMEPA1, NID1,
FGFBP1, CDC50A, PHF12, RRBP1, PTPRG, GOLGA4, TTC39A, STIM1, RNASE7, MIR1276, GPR132, HNRNPUL1, KMT5B, DUOX2, PTPRVP, CNBD2, PML, KLHL21, CENPE, ADRA2B, NUBP1, LRRIQ3, NUP214, ELAVL2, ISG20,
DMAP1, POU3F3, PTGER3, RASGRF1, IFIT2, CBFB, TUBB6, SOX18, NMD3, TM2D1, BBS12, KRTAP3-2, MTIF3, ARMC9, CADM3, CD109, SMPD4, SCIN, CEP126, DGKE, IER5, CDH11, LOC100652824, LAMC2, TMPRSS11F,
FLI1, PRPH2, TMEM106C, AP3S2, FAS, TFF3, SERBP1, DERL2, CRMP1, SQLE, GTF3C3, PRSS23, CDH3, ELP2, EPSTI1, ITPA, H3C4, SYNE1, PSAPL1, MOAP1, FIGLA, FAABTP, EVC2, TTC28, TREML3P,
BCL2L1, NDC80, IL20RB, STOX2, TCF21, TSHZ1, CD47, GALNT6, SAMD4A, FZD2, NKX2-8, GNA15, MYLK, UBE2L3, AKR1D1, DGKA, SLC2A8, MYH10, SEZ6, MIR4276, NKX6-2, CDKN2A, ERG, TESK2, GNAT2,
CORT, CIAO2B, AGPAT4, BABAM2, C19orf53, NKAIN1, TGFBR3, CPSF2, TOX2, FZD1, ANKRD10, OPRK1, PTP4A1, UBN2, SCEL, MAP2K1, GDF7, CLCNKA, GLIS1, UBTF, NT5C1B, UGT2B7, CNOT8, PLPBP, MRPS35,
STT3A, GPR20, CROCC, FOXJ1, OTOG, SULF2, EEF1A2, MIR671, DHRS7, MYO5A, WNT5A, ANK3, SLC35A4, DYTN, TMEM222, HYAL1, PPM1H, BTG3, CHCHD6, DGKH, NKD1, UTF1, DERL3, EXT1, PSG11,
ANKFY1, FNDC3B, MIR3185, XPR1, SLC66A3, PI4KA, RILPL1, SEMA5B, EPHX1, KAT2B, TRIM32, CYP24A1, TNFRSF10C, SLC20A2, PCDHGC4, MAP3K7, SGCB, CD151, KLHDC1, PARD3B, LRRC30, GORASP2, RPS4X, PAK4, TMC8,
PISD, DNAI1, C1orf122, CEP170B, FOXL1, FLJ36000, NKX2-5, WDR62, P3H4, C3orf38, MED12L, AGL, ETS1, SUSD6, PAX1, ZC3H18, HSF4, GSG1, MIR874, FAF1, SLC3A2, DHX15, PPP1R3B, FTCD, JTB,
RIPPLY3, RPGRIP1, FBN1, NKX1-2, LRFN5, DHDH, OSR2, PAGR1, TMEM130, EPHA7, TWIST2, UBE2J1, REEP1, NPAS4, TUBD1, TCF23, TAC3, EXOC5, TBC1D31, N4BP1, SLC45A1, LRRC45, SMG6, MYO1H, CIC,
EMX2, IHH, BMP8A, PODXL, ARHGAP12, ARL15, BIRC8, TOMM20L, KCNIP2, MGMT, VPS26C, KRTAP10-6, EEIG1, GRB7, PBX4, EEF1DP3, SH3GLB2, PAX6, TNFRSF12A, FRS3, CADM1, MTAP, KLB, AP3D1, PRSS12,
SCGB1C1, C10orf88, HGF, TAMM41, EDDM3B, CKAP2, LAMTOR4, DCST1, CHST11, PTPA, REXO1L1P, CDC73, DNAJC15, QSOX2, UIMC1, SRA1, SLC12A2, MIR100, CENPW, SNX4, TIMM9, SLC5A11, SAMSN1, ZFAND4, NKX2-3,
IL23R, SIPA1L3, REPIN1, HORMAD2, MANBA, TAFA1, MEPE, LIX1L, SRSF7, MTHFD1, IGFBP4, IL21R, PTGS2, TPGS1, STARD4, KLF6, FGFR1, SFI1, TSPAN9, IFT80, IQGAP1, CCNK, CLIP2, TMBIM6, CCNC,
SLC43A2, SFXN2, NALF1, GABBR2, WSCD1, TMEM168, SH3RF3, BCL3, HSD17B7P2, GALNT9, DLG2, RBPJ, BSPRY, YJU2B, WDR72, PALLD, FKBP8, ULK1, MIX23, NOD1, JAG2, PCDH15, MTRFR, EEPD1, ANXA8,
ENY2, ILKAP, RIMBP3C, HCCAT5, ATG2B, LRRC8A, GRIA3, SRR, IL13RA2, H4C14, GUCY2GP, BST2, HOXC13, NCLN, GPR12, PRPF18, ADAM19, EGR3, SORBS1, STC2, KCNK2, GRHL2, VAPB, PRAME, GNAL,
FLJ22184, GJB2, CFAP410, HOXB5, GABPB1, OPN4, ADAMTS18, UBTD2, MCL1, TMEM67, FHAD1, DUSP8, UBXN6, RPP38, POLR1G, LNP1, PHTF1, SPRED1, MICU1, RAC3, PCDHGB6, CD36, SIVA1, REV1, SPR,
VPS53, TTYH2, CPN1, NUDT2, YRDC, ITGAX, MDK, SRP14, GRPEL1, NAP1L4, INSRR, ADAMTS2, CHCHD5, TMEM11, PLEK, SCX, MUM1, SYNPO, CAMK2B, SRGAP1, SUGCT, FNDC3A, DHRS3, HOXD9, POLR3B,
PRELID2, HSD17B8, TUFM, SNHG1, CRIP2, TOE1, PAFAH2, SNRK, GADD45G, FOXC2, ISL2, ADCYAP1R1, TRIM78P, LEF1, RPL26L1, TMPRSS11E, ECD, VGLL4, KIAA1755, MAB21L1, CARD6, SNAP29, SSH2, FNDC10, CFL1,
TRIM41, SLIT2, FRZB, CALD1, MYC, TCP11L1, LANCL1, PRDM5, NTN4, DDX11L2, WBP11, DUX4, CCDC122, EPAS1, BARX1, HCFC2, CEP170, PDE6G, NISCH, PPHLN1, MYPN, TRIB3, LRR1, CDC27, SPG21,
SLC25A45, AIMP1, TSN, TOB1, EGR2, FAM216A, UBE2G2, CACNB3, ACAP1, TRMT2B, SLC16A3, NXN, EBF1, SNORD96A, ACER3, VWC2L, COPS6, MINPP1, TACR1, ARHGEF12, GNG7, WDR25, C4B, DMRT3, ENPP7,
KREMEN1, CDH8, ZNF608, DIABLO, MIR498, FOXE3, SLC8B1, ARRB1, OTP, PALM3, PLXDC2, SLC25A15, SCIMP, UBE3B, PHF5A, CRYAB, SLC22A1, LMO2, SHH, GMDS, FAM20C, TNS3, HSD11B1, SMIM7, SEZ6L,
MLF2, ADAM15, UGT1A10, PRKCE, TRPC1, PUM2, RGP1, SLC25A22, TBCA, TEPSIN, KYNU, TTC19, ANKRD22, TFAP2B, RNF133, HAUS6, RNU11, COPS3, GPC1, LOC100130691, LINC01553, LMTK2, ATG14, NR5A2, ARHGAP5,
NEDD4L, NARS2, CHD6, PITPNC1, AFDN, ENG, STPG1, MAP3K1, INTS12, RXRB, TFG, PLPP1, CLDN6, NPY, SAMD5, ARMC2, LMNA, PRIM2, RCL1, LOC283856, HBBP1, NCS1, CHRM3, SMARCE1, GALM,
FAM229B, UCK2, CDX2, PI4K2B, SDCBP, TRIM62, PLEKHF1, ZNF346, MPP7, USP34, THAP2, TRPV4, WNT9B, TMEM253, CBX4, CAPN5, NELL1, POF1B, OAT, PLD5, ARB2A, MIR125A, SLC26A10P, KCTD16, TBCB,
UBR7, SLC5A6, PRKCA, SNORD27, PODNL1, C7orf25, PHF20, HPCAL1, APRT, CBARP, PRXL2C, FBRS, PCP4, METTL27, SHANK2, BNC2, GABARAP, PLPP4, NID2, TBX20, FGFR2, SLC25A36, SNORA65, RAX, SMTN,
HEMK1, NDST4, GABRB3, GRIN2C, CELA3A, POLR2L, GNE, LOC100128076, TPD52, S1PR3, ADAMTS14, CD180, ASB16-AS1, RARA, MAPK7, SLC16A6, CCDC69, PANX1, ATRNL1, ATP2B2, PLA2G2F, FBL, TLE1, CTF1, FBXW7,
GPATCH8, UHMK1, PIGC, MACROD2, OGFR, CCDC144NL, RUSC2, BTBD3, FOXJ3, PITPNM2, MGAT2, VPREB1, SLC2A4, HAGHL, PHOX2B, ENO2, RFTN2, DUSP15, BIVM, ZC3H12A, NMNAT1, ONECUT2, RNU4ATAC, MAP3K12, IPO9,
ATP4A, PCLO, DOCK6, LHFPL6, CFAP57, DBNL, RGL1, CATSPERZ, PPP6R1, TFDP1, TMEM107, SORD, ZSCAN30, PYHIN1, SLC1A7, DDX41, TATDN3, PRKD2, LRP12, TXNIP, TSPEAR, IL15, SLIT1, SLC5A5, MGRN1,
FST, ZBTB7C, IGSF21, TAB2, GPX3, TASOR, RUNX1, RASAL2, ZMYND8, SUPT3H, ATP6V0A4, LHB, MINK1, ADK, OCSTAMP, POPDC2, MSANTD3, JAG1, NRG3, EIF4EBP1, GDF3, ASIC2, GREM1, WASH2P, GPHN,
TAB1, TGFBR2, PTP4A3, OR10H5, CHRNE, SOX5, UCP3, TPM2, CEP104, NPAS3, DHX37, RPS7, SLA, TKFC, RPL9, RBM12B-AS1, MSRB3, PIWIL4, TPRG1, TP73, AOPEP, MAFK, HSP90AB1, SRMS, CYP4F2,
DLGAP2, LOC102723545, DEAF1, KRT74, MCM4, SLC6A16, SPANXN2, FBXO46, WDR35, PFDN6, ATXN3, TNFRSF10A-DT, PCDHGB5, METTL21A, SENP6, EOMES, TMC7, IGF2BP2, PHPT1, SPI1, ADAMTS6, RPL21, HK1, C11orf65, SERPINA3,
CNIH3, TGM6, AQP2, C8orf76, PTPRS, SYF2, TRIM47, HUS1, SAG, CLTC, IMPDH1, PIGZ, CLRN3, ABHD14A, EGFR, SSBP2, RNF181, NYAP2, ZBTB39, FHL3, ARL13A, TARBP1, HES1, LRRC8C, SLC25A18,
HSPB8, GALR1, TMT1A, RANGAP1, NIBAN2, PLA2G4A, SPTBN1, PHACTR1, TM7SF3, STOM, OPCML, SMURF1, KCNJ12, FOXD2, CYYR1, ATG9B, ZNF594, CDCP1, UPF1, OR10H1, TXNL1, BMP5, GAREM1, MDH1B, GRIK3,
PFKFB4, PPIL3, ARID1B, MKKS, S100A6, IRAK1BP1, PCDH17, SMU1, CDK5R2, THBS2, NR2F1, TAFA3, MYEOV, FGF10, PARP11, DRC10, LCOR, SH3BGRL2, UBN1, PKN2, PPM1F, ZFPM2, PIK3C2G, MIR578, WWOX,
FBXO34, PXYLP1, PLK5, SIX1, BHLHE23, EBF2, ENPP1, ZNF511, FGF16, TOMM6, PLA2G4B, PRSS27, LHFPL3, COLQ, CASZ1, HOXC12, NLRP6, PALS1, TAF10, ZNF646, CDKN2C, SCARNA2, GPC4, SNORA44, PCDHGA3,
TXNRD2, CC2D1A, ZFTA, INPP5J, NUDT18, CASS4, EVX2, REX1BD, MPPED1, NOP53, DVL3, SNORD29, HDAC11, FRYL, TNRC18, NTRK3, ATP6V1D, NT5C1A, CREB3L4, DMTN, DBNDD1, ARMH3, TNRC6C, ATXN7L1, KPNA1,
JPH1, SMOC2, ARHGAP19, ELF1, ZNF365, KIF13A, CCDC121, SLC7A4, TTC39C, SOX17, GLIPR1, DPYSL5, TBX2, COL11A2, GNA11, ZFP36L1, LALBA, KRT33A, PPP2R3A, TMED3, RAP2B, SNORD12C, HNF1B, PFDN5, SLC6A6,
HCRTR2, WDR46, IER3, TMEM278, FOXC1, SIX3, CPSF1, IRAG2, HS2ST1, ECE1, ADGRL2, PLOD2, CRYBG1, FAM13B, PREPL, RNASE1, C15orf32, ITFG1, KALRN, C1QL1, GCC2, FOS, LYST, TEKT2, ZNF407,
MRPL57, LASP1, SMYD4, PPP1R1B, OC90, FGD2, ZCCHC24, PGS1, SNORD25, NRP2, CEP164, NSD3, VAX2, TRAFD1, B3GALT4, SDSL, ABHD5, ZC3H12D, PER2, CMTM5, ZFP64, ARX, CALM1, COX7A2P2, ART5,
RUFY3, ANKRD33B, MPHOSPH9, CDC42EP3, SNORA9, PSME3IP1, POLR2I, ZRSR2, TCERG1L, NKTR, FAP, CCDC185, BMP2, ERCC8, NDUFS8, SPHK2, CFL1P1, ZBTB42, TBXA2R, IDO1, LOC100130093, SRGN, GALNT18, AS3MT, COA7,
SLC38A2, ZFYVE21, TRIM54, ADGRB2, ST6GAL2, FZD8, GFPT2, ERCC6L2, NAA50, TPP1, MIR661, GOLIM4, CYP2U1, H2BP2, MLKL, COL26A1, TRIAP1, GPRC5A, COX5A, RGS7, STPG3, MPP1, SPTY2D1, BMPR2, DUX4L7,
TJP2, DCHS1, POGZ, PSEN2, JADE1, H3C2, SFMBT1, ZBED5, PCNA, AFG1L, KAZN, KCNJ5, NFX1, CRISPLD2, MXD4, FIG4, DPP10, GPATCH1, FBXL13, MYH7, AKAP6, RAD23B, UBE2J2, ETV4, RAB2B,
FUBP1, PCDH8, LINC00475, SMOX, KAT6B, GBX2, ENO1, PEX3, SRSF5, MIR34C, BCL2, ZBTB7B, DNAJC22, FAM114A1, MYO1A, LDB1, TET1, LMTK1, PPARGC1A, IGDCC4, RASL11B, PRKRIP1, SPACA7, ANKZF1, ADCY5,
MIR25, GATA3, KCNH5, PLAUR, ZBTB16, STX11, COA6, TBX5, TRAPPC14, HTR1A, MAPKAPK5, KITLG, CCDC47, SNORA52, RANBP3L, CCNG1, NT5C3B, MRPS28, PCDHGA2, NDUFS6, SLF2, H2BC7, DCUN1D3, CORO2B, NRDC,
SNORD93, TSC2, TMEM14A, CCDC12, MIR3130-1, DLEU1, AKAP9, RABGEF1, CEBPA, MTMR10, CDH4, PALB2, TRHDE, NUP188, RBL2, PAPLN, FOXN3, EEA1, CCDC137, SKIDA1, TMEM255A, RAB3IL1, HGFAC, TOM1L2, TRIP10,
AMOTL2, KAT7, B4GALNT1, KANK2, PEBP4, PPIA, PKD2L1, NEUROD6, LRRC59, PDCL, MAST4, GRINA, ACTL7B, SCRIB, COL5A1, KCNA2, ATP6V0E1, PLEKHG3, PTPRE, IKBKG, FYN, LAMC3, FLRT2, HOXB3, GARIN2,
SCGB2A1, NOM1, EMX1, U2SURP, SRGAP2, BPGM, ULK2, OR10AD1, MYH13, HSPB3, SULT1C4, CLIC1, ADCY10, CRYBA2, RAPGEF2, EGFLAM, THNSL1, ASAP1-IT1, MSI2, CCP110, SVOP, UBA7, PTPRT, GLRX3, KIRREL1,
ANXA1, CTPS1, UNC5D, AJAP1, INIP, KRTAP10-4, GGCX, NCKAP5, MIR34B, INSYN2A, YKT6, MCPH1, HBG1, MIR1324, NFE2L2, SLIT3, DPEP3, OTX1, RRAGA, GYS1, FKBP6, NME4, GXYLT2, GAL3ST4, TMEFF1,
PRDM16, EYS, FADD, ANKRD37, DPY19L4, DRC12, ARRDC3, FAM162A, SEMA3A, GPR88, TAF6, PCDH12, DHX33, BEST4, GRHL3, PIK3C2A, HRH1, MIR106B, MBTD1, XTBD1, LHX8, XYLT1, LYPD4, NHLH2, CEP85L,
DNAJB2, TBC1D5, SLC25A10, CPE, CDH13, INSIG2, TAS1R1, GALNT13, LOC154449, GPC2, MGAT5B, AP2B1, GDE1, TMEM196, RAP2A, NPSR1, MED17, DDX56, VGLL2, CROCCP3, DDR2, GALNT2, GJC2, HMGCLL1, CWC27,
NDUFA5, HEPACAM, H1-5, STK25, PWWP2A, HBZ, KRT82, ABHD14B, PALMD, MSGN1, SS18L2, COMT, AHNAK, SNORD99, KIF21B, AEN, FGF3, SLC8A1, POTEC, SIRPA, GSDMA, RIN2, ZNF621, SPATA45, TLX2,
NUF2, OLFM1, EPHB2, FTL, MYOM3, ST20-AS1, SNX11, NOL4, FEZF2, ALDH2, EED, PHLDB1, MPLKIP, FNDC1, MBP, MTERF1, MSX2, LIN28B, NBEA, SLC2A2, ITM2A, CERS6, KCNN4, ALDH3B1, PRPS2,
BAIAP2, GSTCD, SYT13, GBA2, CELF4, ERCC5, DCLK1, ARHGAP21, HOXA2, BDKRB1, KY, NKX6-1, TP53, HS3ST4, MBD2, CTNNAL1, JMJD1C, EPHA5, RAPGEF1, ADAMTS19, HAPLN3, PPM1D, LEO1, CLDN5, TRDMT1,
WDR19, REXO1L6P, MIR27A, CEND1, MXRA7, OBSL1, AP3B2, ORC4, FTLP10, GIPC3, ATP9A, PRNP, TSGA10, FSCN2, NFATC1, ANKUB1, LTB4R, CSTF1, TFAP2A, PPP2R5C, CCL28, SYNJ2, IPO4, HRAS, XAF1,
PKP4, DLGAP4, CLDN23, ZBTB8B, PSMG3, CCDC9B, TMOD4, ADIPOR1, MEIS1, ORM1, DLEC1, HIVEP1, TRIM24, LGALSL, H1-9P, JUP, CADM2, MYCL, CEP76, PC, TMEM64, CD24, IKZF3, LOC440117, CXorf58,
CFAP70, OSBPL3, BCKDK, SPTB, OGFOD2, APPBP2, FGFBP3, MOB1B, DBX1, SLC71A1, USP4, GRIA4, ANKK1, URGCP, VIPR1, METTL4, PCDH7, ACOX1, COL12A1, CCM2, DAO, UNC79, KCNQ3, DLGAP5, SVEP1,
GSC, CABCOCO1, RFX7, GGPS1, HNF4G, EIF3K, OVOL1, CHMP4A, P2RX6, APBB3, ICOS, NR1H3, RHOF, CHI3L2, HPSE, NDUFAF8, ST13, MBD5, SZRD1, FRG2C, PRB4, ZFHX3, MIR761, CTNNBL1, ADAM22,
P2RY6, AEBP2, CNDP2, TAC4, CTXN3, TTC9, TRMT1L, IFIH1, PTPN23, DCST2, TNFRSF10B, BCAR1, WDR20, NIN, WNT10B, FBXL18, UCA1, ABL1, ST3GAL1, KCTD1, ANK1, CAV1, LIPM, POLR1B, FPGS,
SYT16, RPS19, ACKR1, ZBED11, ENTPD6, ANKHD1, GFM1, PANK2, PLEKHG7, NEURL4, TTLL10, PID1, NOP9, CTSW, USP10, UBE4B, SETBP1, MEX3B, RCC2, ZC3H11A, PRKCD, TRMT5, GBP3, AURKA, GPR39,
SLC30A3, ARHGEF17, ERICH1, SNAP23, CSGALNACT1, ARSG, PCDHGA12, TAOK3, CNOT10, TBPL1, MAGI1, IBA57, PPM1A, NUAK1, DMRTA2, ALLC, EYA4, SHISAL2A, BTRC, TXNRD1, KNOP1, ADGRB1, KRT72, PLTP, CES2,
ECE2, KXD1, TIAM1, PPP1R3C, PAPOLA, SPON2, SLITRK5, PARVB, CIMAP3, NKX3-2, NOCT, CDKN1A, TBC1D16, SNORA27, KCNA1, B3GALNT2, PLB1, KCNK1, SNTB1, NUP54, PEX5L, DNAJA1, DLX4, CANT1, ELOVL2,
HOXC8, AVIL, SAMTOR, TMTC3, SLC4A11, MXD1, CRHR1, TMEFF2, TCIRG1, CLIC6, KISS1R, BTG1, OR9K2, ADNP2, GRB10, CCNJL, IRX5, PHACTR4, MKX, ARHGEF10L, NEFH, AUTS2, ARID4B, SPATA31B1P, SH2B3,
LBX1, LOXL4, TP53BP1, CA3, COL4A5, PHYHIPL, SLC43A3, NFIA, LRRC7, NUDT9, ENC1, POPDC1, FSIP1, IDO2, VCAM1, MIR4292, RASD2, SPATS2, PNKD, CCDC85B, KIAA1143, INTS6L, LUC7L, NEU3, SNAPC2,
RBFOX2, ARL6IP6, AUP1, THRA, MLLT11, SYNJ2BP, HDAC9, NMRAL1, CCDC63, ANAPC4, FAM228B, PSTK, DCAF12, HS3ST6, SOX6, ELF4, JAK1, RPL23, EXOSC5, SPEN, NDST1, INSR, RPS6KA1, NDUFS7, COG5,
PRR5-ARHGAP8, OR52K2, CYP4F3, EFNA1, POM121, TLK1, MYO5B, ENTREP2, ADCY9, TCHH, SOWAHA, CCBE1, PIGQ, CCDC169, CAD, TCAM1P, SGSM1, CAPZB, COPS7B, FAM20B, HLX, IL25, EVPL, HSPA1L, CALN1,
ASTL, ETV3, GNRHR2, IRX2, SCRT2, HECW1, GRAMD4, ARHGAP27P1, CDH17, OSR1, TMEM63B, CYP27B1, SNRPN, CSNK1E, CISD3, ANKRD12, RPRD2, SRSF3, SBNO1, SLC16A10, PRR14, KCNJ8, ARHGEF39, RFX1, MICB,
HOXD10, OLIG2, DNAJC9, SHKBP1, LRRC25, OGDH, SORL1, GML, HAS1, RNASE13, TTC7B, OTULINL, LTB4R2, WDR54, CYP17A1, NELFB, CPZ, AJUBA, BHLHE41, CHLSN, HBA2, PRKAR1A, RPS17, KCTD5, UPP2,
SFMBT2, SNX30, TENM4, TMEM198, ZHX2, PLEKHF2, PSMD3, MEGF10, MIR338, ACTN4, PLEKHM1, SLC6A20, SHC3, LSM3, FAM124B, MSH4, SLC10A7, AR, TALDO1, TTBK1, TACC2, TEF, SLC13A3, SLC39A14, GRM5,
CCR4, UBE2E3, AMBRA1, TOMM20, ALKAL1, CERS5, CCDC13, OVCA2, OSBPL9, TMEM132E, MSH2, PHF24, PTHLH, JMJD6, TMEM245, GCNT2, B3GNT1, G6PD, TRAF3IP2, CLEC1A, BHLHE22, GAN, TMEM229B, DIO2, KLHL38,
DYM, SLC8A3, MAFB, ZNF337, GNPDA1, TPTE, RAD51B, ITSN1, MOB3C, NBEAP1, CD200R1, NTM, PLD6, NRG1, COG2, PIP5K1B, GAS6, ETHE1, HNRNPL, FLOT1, LOC90834, C7, ISLR2, PLAAT1, QDPR,
RIMS1, DNAJB12, CCDC27, DAB2IP, HBM, GRIA1, EN2, NAPG, ACSF3, CDKN2B, REC8, PKP1, TEX15, DBP, DSCR8, PCDHGA9, ZSWIM7, SPATS2L, HOXB13, SLC37A3, PAK6, FBXO22, FBXO22-AS1, SIGLEC10, EIF4G1, SLC22A14,
GORAB, ABCC6, NSMCE2, PRDM6, PDE7A, ZNF506, MTG1, CEBPB, DCAF4, AARS1, JPT2, CYP4F22, PTF1A, DRD2, CCDC51, ABCA13, PRKCH, CABP1, PRRT3, VSX2, CCDC141, NDC1, GRIN2A, HELT, ADCY2,
IRX3, WDR36, TMEM59L, H3C11, NME1, CPEB2, H2BC8, CDKN1C, KCNN3, TMC1, EFS, MIR3132, TBC1D13, WDR38, LRP1, FAM170B, RAB15, SNX16, DDX18, PFAS, ANKS1B, ARMC1, PTGES, MAMDC4, CNNM2,
NDEL1, NODAL, ZNF620, SNRPB2, COL4A1, MOCS2, WFS1, CDCA4, GNB1L, SLC44A3, YAP1, KLF9, HTR2C, MIR129-1, ATXN2, NHEJ1, RRP1B, TULP4, CCN1, PARS2, COP1, PHYKPL, APBB2, GDPD5, FTO,
YBX3, ZNF831, GALNT7, PSMB7, PTPRU, STX7, NR2F2, DLX2, CAMLG, RGS6, CYP3A7, CLCN2, PAX7, CACNA1G, ZBED4, NAAA, ZFYVE28, H2BC17, CD80, GATB, TTC12, FUT4, MARCHF5, RTL5, GRID1,
NTNG1, SOFU1, BMP6, NACC2, ADGRB3, FAM43A, IL15RA, OLFM3, ZNF248, GATA6, ID2, EYA2, PDGFRB, MIR613, POU2F3, KIAA1958, TXLNB, ZC3H10, AP2A1, NOD2, MSH5, B4GALT1, CEL, ABCA17P, POU3F1,
N4BP2, CD70, DROSHA, BAX, DAZAP2, CEP68, SPINK6, PCDH1, PRR5, SERTAD1, SLIRP, KLHL29, PHLDA1, ATP5F1D, TMEM53, MEGF11, ABTB3, KIF18B, HS1BP3, BKGD, APLNR, CNTN4, RABEP2, IGF2, LEMD1,
JMJD7, MYO1E, APOBEC1, PRPF8, MAP6D1, OLIG1, VMAC, KLHDC3, KRT18, ALKBH1, GFI1, APOLD1, SAP30BP, CTNNA3, STAU2, MAPK4, OPRM1, DYSF, SSPN, SMOC1, NAA25, TBPL2, COL8A2, SLC39A6, PTK2B,
NEUROD1, KCNK17, NRARP, CHD1, ST20, PMM1, SNORD30, MIR1204, SOX7, C12orf57, NKX2-1, ME3, PTBP1, SLC6A8, MMRN2, RINL, ACKR5, CXCL11, DMPK, SCML4, HECW2, TEX2, STOML1, NSD1, DOP1B,
ABCF2, C1GALT1, GLIS3, NLRC5, VASN, TMEM192, SRSF1, VOPP1, TMEM38A, CFTR, GRIK4, NBN, DVL2, GPR180, GON7, SLC41A2, SAP130, FIBCD1, MDP1, SH3BGRL3, SLC6A11, AMZ2P1, USP2, COX6A1, SLC2A12,
PAPOLG, PER1, RIC8A, PTPN11, SLC12A4, SCARF2, RFC2, SCN4B, UBE2D3, HDAC1, LRRN2, RPP14, MMACHC, DRG1, KLRG2, LRRC8B, KCTD18, LRRTM1, CACNA2D3, MIR621, GABRA5, SNORA21, TAF9B, WDR18, SIRT3,
MAP2, OSER1, MAPK8, XPC, HYAL2, RANBP10, GZMM, BOP1, DCBLD1, ITGA9, FLAD1, GADD45GIP1, OGN, P3H2, TOP3B, MAT2A, FOXA2, POLR2M, MTCL2, ZMIZ1, PSMA8, SEPTIN11, KPNB1, TBX4, EPOR,
TOR4A, CTIF, ALPK1, LHX1, PLCG2, CFLAR, TFAP2D, ALDH1L1, SH3KBP1, ACOT7, TTC4, STK32B, AGTPBP1, RAB23, FNDC7, IFNG, FASTKD3, KCNC2, C11orf52, AIG1, SERPINF1, HRK, CTNND2, RGS7BP, RBPMS2,
ETFA, EHD1, SLC14A2, SPON1, VPS41, KCNIP4, GNAS, ZNF252P, RWDD3, LZIC, ATP8B4, STAU1, KANSL1, EXOSC6, PP14571, ERBB4, LYPD5, AQP5, SRSF8, PXN, GEMIN5, NRBP2, WNT4, RERE, LRRC47,
ARHGAP28, RBM38, TRIR, AKAP10, FREM2, FBF1, ARHGAP8, LINC00113, GALC, YWHAG, TSPAN12, HMMR, EDDM3A, SNORD31, PCBD2, FGF7, LLGL2, LTBP1, MVP, AP4S1, S100A5, ITPKA, SAMD8, PARD6B, WDFY1,
MIR24-2, CHST2, MIR216A, PEAK1, EPB41L1, ZNF516, MTFMT, HES7, RNF125, HOXA11, CLEC9A, EIF5, DLL4, TNKS2, DZIP1, TEX19, NOTCH3, PDCD11, SAE1, ANO6, C6, PNLIPRP2, SLC35D3, PCDHGB7, LRIG2,
SEC16B, MAP4K5, CHAMP1, CASQ2, SYN3, RTN4, EMC3, TMPRSS11BNL, FAM174B, TRAPPC9, GALNT15, CTC1, ARL6IP4, LMOD1, RBBP5, ALDH4A1, NDST3, SNCA, ZMIZ2, POLK, TCTN1, MTF1, NCR3LG1, CD248, KCNH1,
SCRG1, DNAH2, DCAF7, RGL3, MRTFA, PGM2L1, PIK3R3, MERTK, NUDT1, WNT8A, MTF2, TRERF1, DDIT4, HR, E2F7, WNK4, PRR12, DUSP13B, TMEM150B, P2RY14, INF2, SNX5, RAD50, FAM135B, FLCN,
PCDHGB1, TMEM17, DDIAS, CIBAR1, CHAF1A, NANS, SCN3A, DISC1, MID1IP1, SYTL1, STAM, SYT8, GATA4, SNTA1, XPOT, KLHDC7A, NCAM1, ADD1, CSF2, LCA5, REV3L, TEX261, IFT43, FRMD5, COL9A3,
SNX20, ADAM21, MYO1G, CA2, TEN1, RPS6KA5, MESP2, ANKFN1, ZFP41, HERC5, PSMG2, BPTF, MDM4, HIVEP2, NPVF, DEF6, PEX14, GOLGA8A, LATS2, MROH7, EEF1G, CTNNA1, CNTN6, DNAAF2, FBLN5,
BCL2L11, CUBN, ITGA2B, INTS3, TTC3, RASA3, HOXB6, CACNG4, EFNA5, TLX1, ATL1, CHORDC1, CDYL, SNUPN, R3HCC1L, COX7A1, UBR5, NAB2, RANBP2, RBMX, PHF14, FAM149B1, ECEL1, TYMS, SPTAN1,
ANO4, NEDD8, LRP2BP, MPRIP, LIPG, SPTSSA, CREB3, LAPTM5, MED25, SGO2, IMPA2, TYMSOS, C15orf61, STPG2, ADGB, TLR5, NR3C1, CR1L, TMEM80, SLFN12L, TRIT1, PASD1, GET3, TANGO6, ZNFX1,
CDC6, PDLIM7, NPB, PLD3, FARS2, LOC648691, ACTB, ZNF148, CCDC60, ARID5B, VAT1L, CCNF, BLCAP, RASA4, RNF150, PIP5K1A, ANKRD13C, CDC25A, SCN2B, OVOL2, CCAR1, PSG8, CPT1C, PTPN22, SBF2,
NSG1, CPA1, GTF2A2, INSM1, SOX30, SLC24A4, DLK1, PTPRN2, IRX1, FAM91A1, PLK3, RP9, MAP2K5, ITGB6, SCN10A, WHRN, CYP2C9, AARS2, GTF3C1, SUMO4, TRIM7, ID3, MIR519E, TBX1, PDE8A

Link: http://www.ncbi.nlm.nih.gov/gene/7157
